microRNA set: tryptophan 2,3-dioxygenase activity (GO:0004833)
Species: Homo sapiens
Database: miEAA, GO Annotations indirect mature

microRNAs (1):
hsa-miR-153-3p
